PMC8145441-REVISED Supplementary Table 2 Light.Xlsx-E HS HNS 5mC-Gene MAP3K14
Homo sapiens, Enrichr library Rummagene kinases

Study: PMC8145441
Set type: gene sets mined from supplementary tables of open-access papers
Resource: https://rummagene.com/

Genes (1408):
A2M AAK1 AARS2 ABAT ABCB8 ABCC1 ABCC2 ABCC4 ABCG1 ABHD12 ABHD6 ABI3 ABLIM2 ABLIM3 ABR ACACA ACAD11 ACAP1 ACAT1 ACKR3 ACOXL ACP5 ACSL1 ACSS1 ACSS3
ACTN1 ACVRL1 ACYP2 ADAM12 ADAM19 ADAMTS15 ADAMTS8 ADAMTS9 ADAMTSL1 ADAMTSL3 ADAP1 ADCY7 ADCY9 ADGRE1 ADGRG5 ADORA1 ADORA2B ADORA3 ADTRP AFF1 AGRN AHI1 AHRR AK5 AKAP12
AKAP13 AKAP6 AKT1 AKT3 ALAS1 ALDH1A2 ALDH1L2 ALDH2 ALDH3B1 ALK ALOX12B ALOX15B AMBRA1 AMFR AMOTL1 AMPD2 ANGPTL6 ANK1 ANKH ANKMY2 ANKRD11 ANKRD28 ANKRD44 ANKS1A ANO6
ANTXR1 AOAH AOC2 AOC3 AP3B2 APBB2 APLP2 APP ARB2A ARHGAP17 ARHGAP22 ARHGAP24 ARHGAP26 ARHGAP32 ARHGAP9 ARHGEF10L ARHGEF26 ARHGEF28 ARHGEF3 ARHGEF7 ARID3A ARID5B ARL2 ARL5C ARMC2
ARMC8 ARMH3 ARNT2 ARRB1 ARSG ASAP1 ASB2 ASIC2 ASPNAT ASRGL1 ATAD3A ATAD3B ATAD3C ATF5 ATF6 ATG7 ATG9A ATMIN ATN1 ATP10D ATP11B ATP2C1 ATP5ME ATP6V1B2 ATP6V1H
ATP8B2 ATPAF2 ATXN1 B4GALT2 BACH1 BAHCC1 BAHD1 BAIAP2 BANP BCAR3 BCAS3 BCL10 BCL11B BCL2 BEND2 BEND3 BGLAP BICD1 BIN1 BLK BLM BLOC1S6 BLTP3A BMERB1 BMF
BMI1 BMX BPIFB1 BRCA2 BRD1 BRD4 BRI3 BSN BST1 BTBD19 BTBD9 BTF3 BTLA C1QA C1QBP C1QC C1RL C2 C3 C8A C8B CAB39 CABLES1 CACNA1C CACNA1D
CACNA1H CACNA2D3 CACNB1 CALCA CALHM2 CAMK1D CAMK2B CAMKK1 CAMSAP1 CAMTA2 CAP2 CARD11 CARMIL1 CAT CBFA2T3 CBY3 CC2D2A CCDC124 CCDC149 CCDC182 CCDC85A CCDC88B CCDC88C CCL24 CCNY
CCR1 CD2 CD209 CD226 CD300E CD300LB CD63 CD82 CD84 CDA CDC42BPG CDC42EP4 CDCA7 CDCP1 CDH22 CDH23 CDH4 CDK5RAP2 CDKAL1 CDKN2A CEACAM16 CELSR1 CEMIP CEP131 CEP44
CERKL CFAP251 CFAP61 CFAP92 CFAP99 CHCHD2 CHCHD2P9 CHCHD6 CHD6 CHD9 CHERP CHRNA1 CHRNA3 CHRNB3 CHST11 CHST15 CLCN1 CLCN7 CLDN2 CLEC10A CLEC16A CLIC5 CLIC6 CLIP1 CLMP
CLPB CLRN2 CLXN CMIP CMKLR1 CMSS1 CMTM2 CMTM7 CNR2 COA8 COL12A1 COL15A1 COL23A1 COL7A1 COL9A3 COLEC12 COMMD3-BMI1 COMT COPE COQ2 CORO1B CORO1C CORO2A CORO2B CPNE9
CPSF3 CREB3L4 CREB5 CSF1 CSF1R CSK CSNK2A1 CSNK2A3 CSPG4 CSRP1 CTIF CTNS CTSB CTSC CTSH CTSZ CTTNBP2 CUBN CUEDC1 CUX1 CXADR CXCL16 CXCR5 CYB561D1 CYB5R3
CYP11B1 CYP11B2 CYP1B1 CYP2J2 CYP3A43 CYP3A5 CYRIA CYTH2 CYTH3 CYTH4 D2HGDH DAAM1 DAB1 DAB2 DAB2IP DAGLB DCBLD1 DCP1A DCPS DDC DDOST DDR1 DDR2 DDX59 DEDD2
DEFB124 DENND11 DENND3 DEPDC1B DEPDC5 DGCR2 DGKI DGKZ DHPS DHX16 DHX32 DIAPH3 DIP2C DIS3L DISP1 DKC1 DLC1 DLEU7 DLG2 DLGAP1 DLGAP4 DLX4 DMTN DMWD DNAH17
DNAH7 DNAJB6 DNASE1L3 DNMT1 DNMT3A DNMT3B DOCK10 DOK7 DOT1L DPP9 DPYSL5 DRC12 DRGX DROSHA DSE DSP DTNA DTX1 DTYMK DUSP22 DUSP6 DYNC1I1 DYNLT2B DYSF ECHDC2
ECM1 EDDM3A EDDM3B EEA1 EEIG1 EEPD1 EGF EHD1 EHD4 EHF EHMT1 EIF4E EIF4E2 ELL2 ELL3 ELMO1 ELMO2 EMX2 ENDOV ENG ENO1 ENPP6 ENTPD6 EPAS1 EPB41L3
EPC2 EPHA2 EPN2 ERC2 ERCC4 ERCC6L2 ERGIC1 ERMAP ERRFI1 ESYT1 ETS1 ETV3L ETV6 EXD2 EXOC2 EXOC4 EXOC6B EXOG EXTL3 FAM167A FAM178B FAM20C FAM53B FANCC FANCE
FAR2 FBXL14 FBXL7 FBXO15 FBXO32 FBXW12 FCER2 FCRL2 FERMT3 FFAR4 FGD6 FGGY FGR FHAD1 FHIT FHL3 FLCN FLOT1 FMO1 FNBP1 FNBP1L FNDC3B FNIP2 FOXK2 FOXN3
FOXP1 FPR2 FPR3 FRMD4A FRMPD2 FRMPD2B FRS2 FTO FUBP3 FXYD1 FZR1 GAK GALNTL6 GALT GAPT GARNL3 GARRE1 GAS7 GATAD2A GBP5 GCNT2 GDE1 GFOD1 GHRHR GIPC1
GJB6 GLB1 GLDN GLI3 GLIS3 GMDS GMEB2 GMPR GNA12 GNA14 GNAI2 GNAL GNB5 GNG7 GNGT2 GOLGA4 GPA33 GPC6 GPR153 GPR162 GPR183 GPR68 GPX1 GPX3 GRAMD4
GRB10 GREM2 GRID2 GRIFIN GRIK4 GRIK5 GRINA GRK6 GSN GSTA1 GSTA2 GSTA3 GSTA5 GSTZ1 GTF2A1 GTF2H1 GTF2IRD1 GTF3C1 GTPBP2 GUCA2B GUCY2D GUSB HARS2 HAVCR2 HCAR1
HCAR2 HCAR3 HCFC1R1 HDAC4 HDAC5 HDLBP HEATR3 HECW2 HELZ HEXIM2 HGFAC HHLA1 HIF1AN HINT2 HIVEP3 HK2 HK3 HLA-DMB HLCS HM13 HMGCL HMGCS2 HMGXB3 HNRNPA1 HNRNPA1L2
HNRNPA1L3 HPS1 HS2ST1 HSD17B12 HSD17B2 HSD3B7 HSF2BP HTR1B HTT HYCC1 IFNGR2 IFRD1 IGF1 IGF2R IGFBP2 IKBKB IKBKE IKZF2 IL15 IL17RA IL1B INCENP INHBA INPP4A INPP5A
INTS3 IP6K3 IPCEF1 IPO8 IQCE IQCH IQCN IQGAP2 IQGAP3 IQSEC3 IRAG1 ISLR2 ITGA5 ITGA8 ITGAE ITGAX ITGB2 ITPK1 ITPKB ITPR2 ITPRIP ITSN1 JARID2 JDP2 JPH4
JRKL KANTR KAT6A KATNIP KCMF1 KCNA1 KCND3 KCNE3 KCNIP1 KCNJ15 KCNMA1 KCNT1 KDM1B KDM2A KDM2B KDM4C KDM6A KIAA0408 KIAA0513 KIAA0930 KIAA1217 KIF13B KIFC3 KIRREL3 KLF13
KLF4 KLF6 KLF7 KLHDC4 KLHL29 KLHL3 KLHL40 KLK6 KNDC1 KPTN KREMEN1 KSR1 LAMA2 LAMC3 LAMP3 LARP1 LARS2 LAT LAX1 LCAT LDLRAD3 LDLRAD4 LDLRAP1 LETMD1 LGMN
LGR4 LHCGR LHPP LIMA1 LIMD1 LIMK2 LIMS1 LIPC LLGL1 LMAN1L LMBR1 LMF1 LMNB2 LMO1 LMO2 LONP1 LPAR3 LPCAT1 LPP LPXN LRCH4 LRP5 LRP8 LRPAP1 LRRC20
LRRC3C LRRC59 LRRC74A LRRC75A LRRFIP1 LSAMP LSP1 LTB LY86 LYN LYPD4 LYRM7 LYVE1 MAB21L3 MACROD1 MACROD2 MACROH2A1 MAD1L1 MAFG MAK MAML3 MAN2A2 MAP3K14 MAP3K3 MAPK8IP3
MASP1 MAST1 MAST4 MBP MCM5 MCOLN1 MED12L MED15 MED26 MED28 MED29 MED8 MET METTL1 METTL22 METTL9 MFAP5 MGAT4B MGLL MGRN1 MICAL2 MICALL1 MIF4GD MIX23 MKNK1
MLLT3 MLXIP MME MMP14 MPG MPIG6B MPRIP MREG MROH1 MRPL48 MRPL50 MRPS15 MRTFB MS4A14 MSI2 MSR1 MSRA MTARC1 MTHFD1L MTRES1 MUC1 MUC21 MVB12B MVK MXD1
MXD3 MYB MYBPC1 MYL10 MYL12A MYL12B MYO10 MYO1A MYO1B MYO1C MYO1E MYO9B MYT1 NAA15 NAPRT NAV1 NCF2 NCF4 NCK2 NCOR1 NCOR2 NCR3 NDRG1 NDRG2 NDUFS8
NECTIN4 NEDD9 NEK6 NFAM1 NFAT5 NFIA NFKBIZ NHEJ1 NIBAN2 NIN NLGN3 NLRC5 NLRP3 NLRP6 NLRX1 NME3 NOD1 NOLC1 NOP58 NOSTRIN NOTCH1 NPAT NPEPL1 NPHP4 NPR1
NR1I2 NR2F6 NRDC NRP1 NRROS NRXN2 NRXN3 NT5C NTM NTN1 NTRK3 NUDCD3 NUDT3 NUP210 NUTF2 OAF OASL OBSCN OFD1 OGFOD3 OLFM4 OPA3 OR52N5 ORC2 OSBPL3
OSBPL6 OTUD7A OXCT1 P2RX1 P2RX7 P2RY6 P3H1 P3H2 P4HA3 PACSIN2 PADI1 PAGR1 PALS1 PARP12 PARP16 PARVA PAX6 PAX7 PAX8 PBRM1 PBX1 PBX4 PC PCDH1 PCDH17
PCGF5 PCIF1 PCSK7 PCSK9 PCYT1A PDCD11 PDE11A PDE4B PDE4D PDE4DIP PDGFC PDGFRL PDLIM1 PDLIM2 PDLIM4 PDSS2 PDXK PECAM1 PER3 PEX14 PFKFB2 PFKFB4 PGAM1 PGAM4 PHAF1
PHF2 PHF20 PHLDA1 PHLDB1 PHLDB3 PHYHIP PID1 PIGL PIGR PIGU PIK3C2B PIK3CD PIK3R5 PIK3R6 PITPNC1 PITPNM2 PITRM1 PIWIL2 PKD2 PKD2L1 PKIA PKN2 PKNOX1 PLA2G15 PLA2G5
PLA2G7 PLAAT3 PLAUR PLBD1 PLCD4 PLCH2 PLCL2 PLEC PLEKHG1 PLEKHG5 PLEKHH3 PLEKHO1 PLIN1 PLPP1 PLSCR4 PLVAP PLXNB2 PMEPA1 PMM2 PNKD PNLDC1 POC1A PODXL2 POFUT1 POLN
POP4 POR POU2F1 PPA2 PPARD PPARG PPP1R10 PPP1R37 PPP1R9A PPP2R3A PPP6R2 PPT1 PRAG1 PRDM1 PRDM15 PRDM16 PRDX6 PREB PREX1 PRIMA1 PRKAG2 PRKAR1B PRKCA PRKCE PRMT3
PRPF18 PRR3 PRR5L PRUNE2 PRXL2A PSEN2 PSMD6 PSTPIP1 PSTPIP2 PTAFR PTF1A PTGFRN PTGIR PTGS1 PTH2R PTK2B PTPN18 PTPRCAP PTPRE PTPRN2 PYCARD QTGAL RAB11FIP1 RAB11FIP5 RAB13
RAB31 RAB40C RAB5C RABEPK RAC2 RAD51B RAI1 RALGDS RALGPS1 RAP1B RAP1BL RAP1GAP2 RAPGEF1 RARA RASA3 RASAL1 RASAL2 RASGEF1C RASGRP1 RASSF3 RASSF5 RASSF6 RBM20 RBM24 RBM45
RBMS1 RBMS2 RBPMS RCAN1 RCC1 RCN1 RCSD1 RDH10 REEP6 RELT RET RETREG3 RFC2 RFFL RFLNA RFTN1 RGCC RGS12 RGS6 RGS8 RIN1 RIN3 RIPK3 RIPOR2 RLIM
RNF149 RNF150 RNF186 RNF216 RNH1 RORA RP1L1 RPF2 RPH3AL RPIA RPS6KA1 RPS6KA2 RPTOR RSPH1 RUFY3 RUFY4 RUNX1 RUVBL1 RYBP RYR2 RYR3 S100A1 S100A16 S100A3 SAMD14
SAMD4A SBNO2 SCARA5 SCD SCIMP SCN11A SCN4B SCNN1A SCOC SCYL1 SDC4 SECISBP2 SELENON SELL SEMA6B SERPINC1 SERPINE2 SERPINF2 SERTAD4 SERTM1 SEZ6L SFRP2 SFSWAP SFT2D3 SGK1
SGMS1 SGMS2 SGTA SH2D3C SH2D6 SH3BP5 SH3GL1 SH3PXD2A SH3PXD2B SH3TC1 SHANK2 SHMT1 SHQ1 SHTN1 SIDT2 SIK3 SIL1 SIT1 SKI SLC11A2 SLC16A5 SLC19A1 SLC19A3 SLC20A2 SLC22A10
SLC22A25 SLC22A9 SLC23A2 SLC24A3 SLC24A4 SLC25A31 SLC25A37 SLC25A45 SLC25A46 SLC29A3 SLC2A1 SLC2A8 SLC2A9 SLC35F3 SLC35H1 SLC37A2 SLC37A3 SLC38A1 SLC44A2 SLC45A4 SLC47A1 SLC47A2 SLC48A1 SLC4A8 SLC5A6
SLC66A1 SLC6A17 SLC6A6 SLC75A1 SLC7A6 SLC7A7 SLC7A8 SLC8B1 SLC9A1 SLCO2B1 SLCO3A1 SLFN12 SLFN12L SLMAP SLX4 SLX4IP SMAD2 SMAGP SMARCD3 SMG6 SMG7 SMIM3 SMOC2 SMPX SMYD2
SMYD4 SND1 SNED1 SNRPE SNX29 SNX29P2 SORBS1 SORCS2 SORL1 SP110 SP140 SP140L SPATA31E1 SPEF2 SPINT2 SPNS1 SPSB1 SPTSSA SQOR SRC SRGAP1 SRGAP2 SRPK3 SSBP3 SSH1
ST3GAL1 ST3GAL3 ST3GAL5 ST6GAL2 ST6GALNAC4 STAG2 STARD10 STARD13 STARD7 STARD9 STIM1 STK11IP STK24 STK32C STK38L STON1 STON1-GTF2A1L STRA6 STUB1 STX1B SULF2 SULT1A1 SULT1A2 SULT1A3 SULT1A4
SUSD6 SVIL SWAP70 SYNDIG1L SYNE2 SYNJ2 SYNJ2BP SYNM SYS1 SYT4 SYT6 TACC1 TALDO1 TBC1D1 TBC1D10C TBC1D14 TBC1D22A TBC1D2B TBC1D31 TBC1D4 TBC1D8 TBCD TBX6 TC2N TCEA3
TCF7L2 TCTN1 TDO2 TDRD9 TEC TECPR1 TECPR2 TEDC2 TENM4 TET2 TFCP2L1 TFEB TFF3 TGFA TGFBI TGFBR1 TGFBR3 TGFBRAP1 TGM3 TGM7 THAP12 THOC6 THRA TIAM1 TIFAB
TIMP2 TIPE3 TK2 TKFC TLN2 TM4SF19 TMC5 TMCC1 TMEM11 TMEM131L TMEM190 TMEM207 TMEM209 TMEM220 TMEM273 TMEM43 TMEM51 TMEM53 TMEM63A TMIGD3 TNFAIP8 TNFRSF10A TNFRSF10B TNFRSF10C TNFRSF10D
TNFRSF11A TNFRSF1B TNFRSF8 TNFSF4 TNIK TNIP1 TNNI1 TNR TNRC6B TNS1 TNS3 TNXA TNXB TOP1MT TP63 TP73 TPCN2 TPD52L2 TPRA1 TRAK1 TRAP1 TRAPPC2L TRAPPC9 TREM1 TRIB1
TRIM14 TRIM21 TRIM8 TRIM9 TRIO TRIOBP TRPM3 TRPS1 TSG101 TSPAN14 TSPAN15 TSPAN3 TSSK3 TTC19 TTC21A TTC7B TTLL11 TTLL3 TTLL5 TTN TTYH3 TUBGCP2 TVP23B TVP23C TVP23C-CDRT4
TXLNB TXNRD2 TXNRD3 UBAC2 UBASH3B UBE2E3 UBE2F UBE2J2 UBE2U UBP1 UBXN1 UCK1 UNC13D UNC5B UNC93A UPK3A UPP1 USH1C USP12 USP2 USP30 USP31 USP35 UVRAG VAC14
VASH2 VIPR1 VMP1 VOPP1 VPS37B VPS45 VPS9D1 VSIG4 VWA8 VWF WDR1 WDR17 WDR27 WDR46 WDR82 WFDC10A WFDC10B WFDC13 WFS1 WIPI2 WWC2 WWOX WWP1 XDH XPC
XPNPEP1 XYLT1 YPEL2 ZBTB12 ZBTB18 ZBTB20 ZBTB7A ZBTB8B ZC3H12A ZC3H12D ZC3H4 ZC3H8 ZCCHC10 ZDHHC1 ZDHHC24 ZFAT ZFP64 ZGRF1 ZKSCAN3 ZKSCAN4 ZMIZ1 ZNF280D ZNF354A ZNF365 ZNF366
ZNF462 ZNF512 ZNF532 ZNF618 ZNF639 ZNF668 ZNF740 ZNRF1
